GO0000422 mitochondrion degradation
Homo sapiens, miEAA, miRWalk GO mature

microRNAs (7):
- hsa-miR-155-5p
- hsa-miR-182-5p
- hsa-miR-26b-5p
- hsa-miR-335-5p
- hsa-miR-455-3p
- hsa-miR-484
- hsa-miR-505-3p
